Alectoris chukar: curated Gene Ontology annotations
Source: UniProt-GOA
Evidence codes: ISS sequence or structural similarity

mitochondrial inner membrane (cellular component, GO:0005743)
- MT-CYB (Cytochrome b): located in, ISS
